# regulation of intracellular cholesterol transport

Organism: Homo sapiens
Source: Gene Ontology annotations
Aspect: biological process
Evidence codes: IEA electronic annotation; IGI genetic interaction; IMP mutant phenotype; ISS sequence or structural similarity

Any process that modulates the frequency, rate or extent of the directed movement of cholesterol within cells.

Genes annotated directly (4):
- ARV1 (ARV1 fatty acid homeostasis modulator): involved in, IMP PMID:20663892
- ABCA2 (ATP binding cassette subfamily A member 2): involved in, IMP PMID:15238223; ISS
- TMEM97 (transmembrane protein 97): involved in, IMP PMID:27378690
- NUS1 (NUS1 dehydrodolichyl diphosphate synthase subunit): acts upstream of or within, IGI with NPC2 PMID:19723497 | involved in, IEA

Further genes annotated to more specific terms (7):
- ANXA2 (annexin A2)
- LDLRAP1 (low density lipoprotein receptor adaptor protein 1)
- MIR17 (microRNA 17)
- MIR185 (microRNA 185)
- MIR27B (microRNA 27b)
- PCSK9 (proprotein convertase subtilisin/kexin type 9)
- SCP2 (sterol carrier protein 2)

Identifier: GO:0032383
Parent terms: is a regulation of cholesterol transport; is a regulation of intracellular sterol transport
Regulates: regulates intracellular cholesterol transport
Child terms with annotated genes: negative regulation of intracellular cholesterol transport (5); positive regulation of intracellular cholesterol transport (3)
